tRNA binding (GO:0000049)
Caenorhabditis elegans, WormEnrichr library GO Molecular Function GeneRIF Predicted zscore

Set type: genes predicted for the term from their co-expression with genes already linked to it

Genes (200):
bath-14, R119.1, glh-3, T26A5.2, elpc-1, wago-1, F54D10.4, coh-3, C16C8.21, ego-1, msh-2, msh-6, dcr-1, polq-1, F52C6.3, C09D4.4, bath-7, morc-1, T16G12.6, btb-20, mtr-4, hrpk-2, nop-1, tag-307, atl-1,
nmy-2, sdha-2, W06A11.4, H04D03.2, lrg-1, bath-19, scc-1, pgl-2, npp-6, zyg-9, fzo-1, ddx-19, C05D11.1, heri-1, exo-1, mip-2, bltp-2, fbxa-198, M162.9, sart-3, Y37H2A.18, tpp-2, pold-1, mut-7, Y53C10A.1,
apc-1, Y37H2A.7, R06C7.2, fbxa-121, T07C4.3, rmh-1, dcaf-1, Y57A10A.7, rev-3, tim-1, klc-1, sin-3, T14B4.1, C09E7.8, B0001.2, smgl-2, M01F1.8, fask-1, npp-15, bath-3, fbxa-193, smg-3, F10B5.2, czw-1, dom-3,
gldr-2, F55A11.4, K11H3.4, duo-1, rtel-1, F45F2.10, C16A11.3, M116.5, coh-4, mut-14, ani-2, ints-2, npp-21, wrn-1, vps-8, dars-2, Y57A10A.4, mus-101, lex-1, zim-3, parg-1, dna-2, citk-2, pid-4, hpr-17,
rpap-2, C18H2.2, let-716, rpc-1, snpc-4, lotr-1, hira-1, hpo-40, F26G1.1, ddb-1, tbcd-1, drh-3, Y57A10A.2, fbxa-203, fbxa-217, K09D9.12, toe-1, K12D12.5, bath-34, drp-1, herd-1, aap-1, natc-1, smc-4, C30G12.6,
smc-5, npp-12, htp-3, Y71H2B.11, bath-12, Y110A7A.9, Y57A10A.5, mre-11, nos-1, sep-1, C27F2.7, prg-1, npp-14, C28A5.1, C17G10.1, duo-3, K06B9.4, fbxa-197, ocrl-1, aspm-1, npp-10, Y71H2B.5, bath-11, him-17, R11D1.1,
F55A3.7, C16C8.16, glp-1, deps-1, ints-4, R05D3.12, ints-7, ztf-20, him-1, cku-70, catp-6, F25G6.9, R10H10.7, spd-5, egl-45, fbxa-122, smc-6, bath-2, T28A8.6, cua-1, met-2, ythc-2, bath-21, ZK973.1, gro-1,
msh-5, puf-8, Y102A5C.35, Y43E12A.3, C16A11.4, rad-50, rad-54.L, rod-1, K11H3.8, pid-5, pole-1, klp-19, nefr-1, vps-16, K05C4.4, C16A11.5, cep-1, btf-1, fbxa-207, rrf-3, isw-1, T23H2.3, eri-1, Y102A5C.5, fbxa-212
